mmu-miR-1199-5p
Mus musculus, Enrichr library miRTarBase 2017

Set type: experimentally supported targets of a microRNA
Resource: http://mirtarbase.mbc.nctu.edu.tw/

Genes (273):
A4galt Acer1 Aco1 Adprm Agl Ajuba Akap8 Aqp7 Arhgap1 Ark2c Arl6ip6 Atp10b Azi2 B4galnt2 Bach2 Baz2a Birc5 Bloc1s3 Bpnt1 Btbd9 C12ORF65 C16ORF70 C2cd2l C5ar2 C5ORF22
C8ORF34 C8ORF44-SGK3 Ca8 Ca9 Cbln3 Ccdc85b Cd93 Cdc37 Cdhr4 Cdnf Cdr2l Cds2 Cep97 Cercam Ciao2a Commd7 Commd8 Cpm Cpne1 Creb1 Csnk1g1 Cwc25 CXORF21 Cyb5d2 Cyld
Cysltr1 Dcaf10 Dennd6a Dhx37 Dnaaf11 Dnajc18 Dnase2a Dqx1 Dync1li1 Dynll1 Dzip1l Eeig2 Efr3b Elovl7 Epb42 Ercc6 Exoc8 Fadd Fam227a Fbxo30 Fbxo45 Fitm2 Fnip2 Gaa Gal3st3
Galntl6 Gask1b Gdf3 Ggcx Gid4 Git2 Gkn2 Gls Glt8d1 Gng2 Gngt1 Gnl3l Gpr157 Gpr68 Gprasp3 Gprc5b Havcr2 Helb Hinfp Hnf1a Hnrnpab Hnrnpc Idua Ift56 Il1rl1
Il6st Ipo9 Irf6 Irgm1 Isg20l2 Kbtbd2 Kcnd3 Kcnj10 Kcnk6 KIAA1551 Kif15 Kif21b Kif24 Sco1 Knop1 Ldlrad2 Lingo3 Lix1 Lpp Lrrc39 Lrrc58 Luc7l2 Man2a2 Mbd4 Mbnl1
Mcc Mcm5 Mdc1 Mdga2 Med18 Med22 METTL2A Mga Mllt3 Mmachc Mmp25 Mrgprx2 Mrpl35 Mrpl45 Mrtfb Mzt1 Ncf2 Nf2 Nfia Nmrk2 Noc3l Nploc4 Nrcam Nxnl1 Oas3
Ooep Osbpl8 Ostf1 P2rx7 Pctp Pde4c Pdxk Pfas Pigv Pkdrej Plekhh1 Plin3 Pnpla3 Poglut3 Polr1b Polr3gl Ppcdc Pphln1 Ppih Ppm1k Ppp1cb Ppp1r9b Ppp2r1b Ptk6 Ptprn2
Pus7 Tns1 Rab11b Rac2 Ranbp3l Rbak Rbm34 Rchy1 Rfxank Rgmb Rmi2 Rnd1 Rnf4 Ro60 Rpl31 Rps3 Rps6kb1 Rrp1b Rundc1 Rwdd2b Scn2b Sdr9c7 Sema3e Sema6d Senp5
Sfxn3 Sgms2 Siral2 Slc15a1 Slc17a7 Slc25a27 Slc25a42 Slc25a51 Slc28a3 SLC35E2B Slc3a2 Slc8b1 Slc9b2 Sltm Smad9 Smco1 Smpd4 Smtnl2 Smug1 Spib Ston2 Strbp Supt7l Syt12 Syt13
Syt15 Tars2 Tasor Tbc1d24 Tbc1d5 Tbc1d8b Tbl1xr1 Tbx20 Tgfbr3 Thap2 Tigd3 Tle2 Tln2 Tmx4 Tnfaip6 TNFRSF10A Tnfsf10 Tox4 Trim36 Trmt10a Trub1 Tspan31 Tspyl1 Tstd2 Ttc23
Ttyh1 Tubb4a Ubac1 Ubr1 Ubxn2b Vezt Vps26a Xkr8 Xpo1 Xpo7 Zdhhc3 Zfp422 Zfp830 Zmat3 ZNF169 ZNF3 ZNF444 ZNF446 ZNF558 ZNF778 ZNF780B ZNF790 ZNF791
